# Malignant epithelial tumor of salivary glands

Organism: Homo sapiens
Source: Orphanet rare diseases and associated genes

A rare neoplastic disease characterized by the presence of a tumor located in the parotid, sublingual, submandibular and/or minor salivary glands, which presents with a wide spectrum of clinical features depending on the location, size and type of salivary gland involved, ranging from clinically asymptomatic, slow-growing, painless mass(es), that may or may not be fixed to underlying skin or muscles, to rapidly growing mass(es) associated with pain, facial weakness/nerve palsy, otorrhoea, dysphagia, palatal/parapharyngeal fullness, nasal obstruction/bleeding, voice hoarseness/change, dyspnea, trismus, palate bone erosion, telangiectasia, mucosal/skin ulceration and/or cervical adenopathy.

Associated genes (1):
- PRKD1 (protein kinase D1): disease-causing somatic mutation(s), PMID:25240283

Identifier: ORPHA:276145
Parent terms: is a Rare tumor of salivary glands
